Organism: Homo sapiens
Source: GenCC gene-disease validity submissions

Genes (4):
- SLC34A1 (solute carrier family 34 member 1): supportive (autosomal dominant, Orphanet) PMID:20335586
- EHHADH (enoyl-CoA hydratase and 3-hydroxyacyl CoA dehydrogenase): supportive (autosomal dominant, Orphanet) PMID:24401050
- NDUFAF6 (NADH:ubiquinone oxidoreductase complex assembly factor 6): supportive (autosomal dominant, Orphanet) PMID:27466185
- GATM (glycine amidinotransferase): supportive (autosomal dominant, Orphanet) PMID:29654216

Disease: primary Fanconi syndrome
Identifier: MONDO:0007600
